# rRNA transport

Organism: Homo sapiens
Source: Gene Ontology annotations
Aspect: biological process
Evidence codes: IDA direct assay

The directed movement of rRNA, ribosomal ribonucleic acid, into, out of or within a cell, or between cells, by means of some agent such as a transporter or pore.

Genes annotated directly (1):
- TST (thiosulfate sulfurtransferase): involved in, IDA PMID:21685364

Further genes annotated to more specific terms (2):
- PNPT1 (polyribonucleotide nucleotidyltransferase 1)
- MRPL18 (mitochondrial ribosomal protein L18)

Identifier: GO:0051029
Parent terms: is a RNA transport
Child terms with annotated genes: rRNA import into mitochondrion (3)
